Organism: Homo sapiens
Source: GenCC gene-disease validity submissions

Genes (1):
- CACNA1C (calcium voltage-gated channel subunit alpha1 C): supportive (autosomal dominant, Orphanet) PMID:34079780

Disease: Timothy syndrome type 2
Identifier: MONDO:0035679
